# N-acetyltaurine hydrolase activity

Organism: Rattus norvegicus
Source: Gene Ontology annotations
Aspect: molecular function
Evidence codes: IEA electronic annotation; ISO sequence orthology; ISS sequence or structural similarity

Catalysis of the reaction: N-acetyltaurine + H2O = acetate + taurine.

Genes annotated directly (1):
- Pter (phosphotriesterase related): enables, ISS; IEA; ISO

Identifier: GO:0141215
Parent terms: is a hydrolase activity, acting on ester bonds
